resistance to chemicals: normal (L-canavanine)
Nakaseomyces glabratus CBS 138, Candida Genome Database phenotype annotations

Parent terms: is a resistance to chemicals: normal

Genes whose perturbation gives this phenotype (1):
- GVI51_J08063 (amino acid permease): null, haploid, classical genetics PMID:37005249
